GO term: detection of chemical stimulus involved in sensory perception
Species: Sus scrofa
Database: Gene Ontology annotations
Description: The series of events in which a chemical stimulus is received and converted into a molecular signal as part of sensory perception.
Identifier: GO:0050907
Synonyms: sensory detection of chemical stimulus; sensory detection of chemical stimulus during sensory perception; sensory perception, sensory detection of chemical stimulus; sensory perception, sensory transduction of chemical stimulus; sensory transduction of chemical stimulus; sensory transduction of chemical stimulus during sensory perception
Parent terms: is a detection of chemical stimulus; is a detection of stimulus involved in sensory perception; part of sensory perception of chemical stimulus
Child terms with annotated genes: detection of chemical stimulus involved in sensory perception of smell (1448); detection of chemical stimulus involved in sensory perception of taste (26); detection of chemical stimulus involved in sensory perception of pain (1)
Aspect: biological process
Further genes annotated only to more specific terms: 1473
Evidence codes: IEA electronic annotation

Genes annotated directly (2):
- OR2C1 (olfactory receptor family 2 subfamily C member 1): involved in, IEA
- OR4E2 (olfactory receptor family 4 subfamily E member 2): involved in, IEA
